Organism: Homo sapiens
Source: miEAA, miRTarBase mature

microRNAs (1):
hsa-miR-25-3p

microRNA set: LOXHD1
